CSNK1G1 (casein kinase 1 gamma 1)
Homo sapiens, KEA3, Cheng.PPI library

Content: binding partners compiled by Cheng and colleagues

Interacting proteins (7):
- FAM219A (family with sequence similarity 219 member A)
- FOXO1 (forkhead box O1)
- IKZF1 (IKAROS family zinc finger 1)
- MKRN1 (makorin ring finger protein 1)
- PPP1R14A (protein phosphatase 1 regulatory inhibitor subunit 14A)
- RUNDC3B (RUN domain containing 3B)
- WDCP (WD repeat and coiled coil containing)
